Organism: Homo sapiens
Source: Enrichr library ProteomicsDB 2020
Set type: proteins with high abundance in a cell line or tissue by mass spectrometry
Resource: https://www.proteomicsdb.org/

Genes (257):
MRPS16, BARD1, TLN2, ETS1, HLA-DPB1, LATS1, MAP4, ZRANB2, C4BPA, ARC, COPG1, ECH1, CISD2, CD70, LAMTOR3, DOCK2, UQCRC2, KLHL7, COX5B, MAD2L1, FDX1, RRM1, UQCR10, GNL3L, DDB1,
FKBP3, DCPS, IGHA1, SCAMP4, PSMB8, MRPL9, UBXN1, SEC11C, NDUFC2, COX6C, ETV2, PHB2, ACAA2, PHF5A, NAP1L4, PRPS2, LYST, OAS2, CHGB, IL4I1, TRERF1, KDM6A, SIK2, FBXO11, ARPC5,
IRF4, SNAP23, EIF3L, DDI2, PHPT1, GRK2, MED4, PRMT5, PPP1R7, FKBP11, M6PR, C1orf167, ZBTB2, PGM1, ARPC3, ARL8A, PSMA1, TNRC6C, NME2P1, PMVK, TTC21B, SH3GL1, DEK, TAPBP, ATP5F1E,
NDUFA3, EIF3F, ARPC1B, AK3, TBX3, AP2M1, REST, SCAMP3, MTHFD2L, ACADM, BLVRA, MS4A1, RPS24, HADHA, UBXN4, IST1, MTA2, HLA-G, GCDH, ITGB5, SREBF2, ISCU, CLEC16A, ATP5IF1, XTBD1,
COX6B1, LGSN, RALY, FCER1G, UBE2D2, DSC2, DECR1, FKBP8, STARD13, ATP5F1C, ELOB, PLSCR1, LSM6, LMTK2, TAP2, TIMM10, RPL13A, H2AX, PCNP, VDAC3, CTSH, RPA2, CDK3, LDAF1, NDEL1,
BCOR, PDCD4, UBR7, EPC1, POLI, GSPT1, ATP5PD, DCTN2, CNTRL, PMS2, SARNP, DNAJC8, PSMC1, GPR183, POU2AF1, TPCN1, EIF4A3, TNRC18, LBR, MRE11, CASZ1, RAB8B, PUF60, PHF21A, COX17,
AP1M1, PFDN1, VBP1, UFM1, CTSS, LIMD2, NDUFV2, HNRNPUL2, FAAP100, SAP18, PLXNA2, ISG15, CLTA, BZW1, TSTD1, OPA3, MANSC1, UFC1, ADAT1, PLCH1, GMFB, AHDC1, BRF1, NHP2, ADRM1,
ARL3, PSMD14, PSIP1, FAM133B, CHMP1A, TXNL4B, TCL1A, CDO1, MGST3, APOL2, TFAM, SNX14, SLAMF1, BOLA3, LYPLAL1, RPL22L1, SPCS2, MLEC, FEN1, GGH, SUPT16H, CPNE1, SLC25A11, PHF12, EPRS1,
USP40, STAT5A, ADSS2, CDKAL1, CADM3, CACNA2D1, ARHGAP39, HNRNPA0, LARP6, SUCLG2, RPA1, RGL2, IGHV3-20, RO60, SPTLC1, EEF1E1, IGLL5, PSMD13, CCAR1, PAK1IP1, ITGB8, COX15, GTF2IRD1, SRI, LSM7,
ASH1L, CD86, SRSF4, RPL36AL, GM2A, PSMB9, DYNLL2, TMOD2, OTUD6B, PTCD3, FAM162A, CAPRIN1, ARPC5L, TRA2A, MAP2K4, TCOF1, OXSR1, NOVA2, CTSC, DARS1, CEP89, SENP6, ACOT1, EVI5, RAB8A,
SNX5, TOPAZ1, CSPP1, CACNG6, CBFA2T2, SCARB1, PDCD5

Gene list: Lymphoblastoid BTO:0000773 X126.126 HM10.GM12878
